Carcinoma, Spindle-Cell
Homo sapiens, Enrichr library DisGeNET

Set type: genes associated with a disease
Resource: https://www.disgenet.org

Genes (187):
NDN, EEF1A1, BAP1, ACTN4, MDH2, NHERF2, HIF1A, RAN, MMP2, SGK1, GSTP1, SPINT2, CCND1, GSTT1, ALK, GEMIN2, TLR4, TLE4, EFEMP1, EML4, EPHX1, PIK3R1, HNRNPA1, ZEB2, COL5A1,
PADI4, RPS14, LOXL2, VIM, MYC, SOX9, PEBP1, BCL2L1, TUBB2B, SNRPD3, ENO1, TSC22D1, TGFB1, CYLD, MIR205, HTC2, DNMT1, ACKR3, GGT1, EIF5A, ID4, H3-3B, RPL3, TF, PGR,
SOD2, PGAM1, HBA1, KRT7, INSIG1, SLC12A2, ACTB, STAT5A, CSN2, MIF, TYMP, PSME1, BCL2, GSS, KRT71, VAMP8, S1PR1, ADCY5, XDH, SNCG, LIN7A, CDKN2A, SCD, KYAT1, MET,
YWHAZ, ID3, LGALS7, CSF3, ABCB1, FHIT, URI1, AZIN2, BRCA1, OXT, LSR, TPM3, LY96, SCAF11, TMEM37, MPZL1, GDA, PLAUR, CSF2, GLYCAM1, KITLG, PTGS2, EZR, PSMA4, CDC42,
TP53, SNAI1, PTGS1, DBI, RHOA, CDS1, SLC25A10, CORO1A, RBP4, PTEN, PDGFA, EGFR, HRAS, ATP7B, GADL1, ANXA4, UCP2, EPCAM, RBP1, RCN1, IL6ST, SRSF2, TP63, MT-CO1, RPL6,
MRC2, RASGRF2, FN1, CDK4, RASA1, G0S2, PLK2, GNAI2, CNN3, ACSL1, TSHR, NTRK1, SCARB1, BASP1, CAPZB, CDH1, TKT, ANXA1, UBE2I, ANGPTL4, S100A6, PHB1, THRSP, TGFBR2, ALCAM,
CCNH, PKM, PPARA, ESR2, ESR1, HGF, CASK, VHL, RB1, ATP5IF1, ENG, AQP1, PRLR, DES, CSN3, PTN, PTBP1, TRPS1, GATA3, STAT3, LPL, TP53I3, MERTK, DNMT3B, KRT5,
PRDX2, NSMF, STMN1, DUSP6, MGP, FABP4, MMP9, SELENOP, GATM, KRAS, FURIN, ACTG1
